GO term: geranylgeranyl diphosphate synthase activity
Species: Macaca mulatta
Database: Gene Ontology annotations
Description: Catalysis of the reaction: (2E,6E)-farnesyl diphosphate + isopentenyl diphosphate = (2E,6E,10E)-geranylgeranyl diphosphate + diphosphate.
Identifier: GO:0004311
Synonyms: farnesyltranstransferase activity; geranylgeranyl pyrophosphate synthase activity; geranylgeranyl pyrophosphate synthetase activity; geranylgeranyl-diphosphate synthase activity; geranylgeranyl-PP synthetase activity
Parent terms: is a prenyl diphosphate synthase activity
Aspect: molecular function
Evidence codes: IBA biological aspect of ancestor; IEA electronic annotation

Genes annotated directly (2):
- COX10 (cytochrome c oxidase assembly factor heme A:farnesyltransferase COX10): enables, IEA
- GGPS1 (geranylgeranyl diphosphate synthase 1): enables, IBA; IEA
